PMC7178451 EV1
Homo sapiens, Enrichr library PFOCR Pathways 2023

Study: PMC7178451
Set type: genes read from a pathway figure of a published paper
Resource: https://pfocr.wikipathways.org/

Genes (10):
EPO, GFAP, IFNG, INA, LDHA, MAK, MIF, STAM, TIMP1, VHL
